# Slc8a2

Organism: Mus musculus
Source: miEAA, miRTarBase mature

microRNAs (9):
mmu-let-7b-5p mmu-miR-1306-5p mmu-miR-329-3p mmu-miR-362-3p mmu-miR-466f-3p mmu-miR-466q mmu-miR-467f mmu-miR-669c-3p mmu-miR-8103
